GO term: RNA import into nucleus
Species: Homo sapiens
Database: Gene Ontology annotations
Description: The import of RNA from the cytoplasm to the nucleus.
Identifier: GO:0006404
Synonyms: RNA import into cell nucleus; RNA transport from cytoplasm to nucleus; RNA-nucleus import
Parent terms: is a RNA transport; is a import into nucleus
Child terms with annotated genes: snRNA import into nucleus (2)
Aspect: biological process
Evidence codes: IDA direct assay; IMP mutant phenotype

Genes annotated directly (3):
- KPNB1 (karyopherin subunit beta 1): involved in, IDA PMID:9670026
- SNUPN (snurportin 1): involved in, IMP PMID:38413582; IDA PMID:9670026
- TPR (translocated promoter region, nuclear basket protein): involved in, IDA PMID:9864356

Complexes and other annotated entities (1):
- Importin complex, Snurportin variant: involved in, IDA PMID:9670026

Further genes annotated to more specific terms (1):
- RAN (RAN, member RAS oncogene family)
